PUS10
Homo sapiens, miEAA, NPInter mature

microRNAs (10):
hsa-miR-448, hsa-miR-1256, hsa-miR-29b-2-5p, hsa-miR-659-3p, hsa-miR-218-1-3p, hsa-miR-95-3p, hsa-miR-33b-3p, hsa-miR-944, hsa-miR-586, hsa-miR-33a-3p
